Gene list: Combined Hepatocellular Carcinoma And Cholangiocarcinoma
Species: Homo sapiens
Database: Harmonizome dataset DisGeNET Gene-Disease Associations
Link: https://www.disgenet.org/browser/0/1/0/C0221287
Set type: disease
Association: gene-disease associations curated from genetic association studies
Measurement: genetic association by data aggregation from genome-wide association and other genetic association studies

Genes (10):
ARID1A, KRT19, ALPK2, TP53, CD44, PROM1, VEGFA, SPP1, CTNNB1, RPS27A
